# increased epididymal fat pad weight

Organism: Mus musculus (genes given as human orthologs)
Source: Harmonizome dataset MPO Gene-Phenotype Associations
Set type: phenotype
Association: gene-phenotype associations from phenotyping studies of knockout mice
Measurement: association by various assays depending on phenotype

greater than average weight of the encapsulated adipose tissue associated with the epididymis (Mammalian Phenotype Ontology, MP_0009288)

Genes (18):
NCOR2, HTR2C, KMT2B, TLR5, NPY6RP, SERPINA12, TBC1D4, MAPK8, NPY1R, CSPG4, THRA, HDC, BRD2, BBS12, OSMR, ESR1, FABP2, KDM3A

Link: http://www.informatics.jax.org/searches/Phat.cgi?id=MP:0009288
